GO term: proteasomal protein catabolic process
Species: Danio rerio
Database: Gene Ontology annotations
Description: The chemical reactions and pathways resulting in the breakdown of a protein or peptide by hydrolysis of its peptide bonds that is mediated by the proteasome.
Identifier: GO:0010498
Synonyms: proteasome-mediated protein catabolic process; proteasome-mediated protein catabolism
Parent terms: is a protein catabolic process
Child terms with annotated genes: proteasomal ubiquitin-independent protein catabolic process (1); ERAD pathway (38); proteasome-mediated ubiquitin-dependent protein catabolic process (145)
Aspect: biological process
Evidence codes: IBA biological aspect of ancestor; IEA electronic annotation; ISS sequence or structural similarity

Genes annotated directly (3):
- bag6l (BCL2 associated athanogene 6, like): involved in, ISS
- ddi2 (DNA-damage inducible protein 2): involved in, ISS; IBA
- derl1 (derlin 1): involved in, IEA

Further genes annotated to more specific terms (174):
afg2b, agap3, amn1, anapc1, anapc10, anapc15, anapc4, anapc5, ankzf1, asb11, ascc3, aup1, calr, calr3b, ccnf, cdc20, cdc26, crbn, cul2, cul3a, cul4a, cul4b, cul5a, dcaf12, derl3,
dmac2, dtl, dtx3, dtx3la, dtx4b, ecpas, ecrg4a, ecrg4b, edem1, edem2, edem3, enc1, erlin1, erlin2, faf1, fbxl15, fbxl16, fbxl18, fbxl20, fbxl3l, fbxl5, fbxl7, fbxl8, fbxo10, fbxo22,
fbxo38, fbxo4, fbxo44.1, fbxo45, fbxo48, fbxo9, fbxw11b, fbxw7, fem1a, fem1c, foxred2, fzr1b, gid8a, gid8b, hectd1, hectd3, ivns1abpa, ivns1abpb, kbtbd12, kbtbd8, kcmf1, kctd13, kctd17, keap1a, keap1b,
klhl10a, klhl12, klhl15, klhl17, klhl2, klhl20, klhl21, klhl24a, klhl26, klhl29, klhl3, klhl35, klhl36, klhl38a, klhl38b, klhl40a, klhl40b, klhl41a, klhl41b, klhl5, klhl6, ltn1, maea, man1a1, man1a2,
man1b1a, man1b1b, nccrp1, nemf, pcnp, pja2, psmb10, psmb7, psmb9a, psmc3, psmc4, psmd1, psmf1, rad23ab, rad23b, ranbp10, ranbp9, rhobtb3, rnf10, rnf115b, rnf145a, rnf145b, rnf181, rnf185, rnf216,
rnf34a, rnf34b, rnf5, sel1l, selenos, sharpin, shrprbck1r, si:busm1-163l24.3, si:ch211-256e16.3, si:ch211-282j22.3, si:dkey-192l18.9, si:dkey-23n7.10, si:dkey-3h3.3, si:rp71-68n21.9, siah1, siah2l, smurf2, spop, spopla, spoplb, spsb4a, syvn1, tmub1, trim2b, trim3a,
trim3b, trip12, trip4, ube2s, ube2wa, ube2wb, ube3d, ube4a, ube4b, ubr1, ubr2, ubr3, ubxn10, ubxn11, ubxn2a, usp19, vcp, wwp2, yod1, zmp:0000000662, znf574, znf598, znrf1, znrf2b
